Organism: Homo sapiens
Source: miEAA, miRWalk GO mature

microRNAs (10):
hsa-miR-155-5p hsa-miR-16-5p hsa-miR-17-5p hsa-miR-30a-3p hsa-miR-30a-5p hsa-miR-331-3p hsa-miR-335-5p hsa-miR-340-5p hsa-miR-92a-3p hsa-miR-940

microRNA set: GO0045569 trail binding
